# regulation of transporter activity (GO:0032409)

Organism: Mus musculus
Source: miEAA, GO Annotations indirect mature

microRNAs (9):
mmu-miR-1955-3p mmu-miR-3074-1-3p mmu-miR-3086-3p mmu-miR-3473c mmu-miR-370-3p mmu-miR-683 mmu-miR-714 mmu-miR-743a-3p mmu-miR-743b-3p
